Autosomal recessive limb-girdle muscular dystrophy type 2b
Homo sapiens, miEAA, MNDR precursor

microRNAs (73):
- hsa-let-7c
- hsa-let-7e
- hsa-let-7g
- hsa-let-7i
- hsa-mir-100
- hsa-mir-103a-1
- hsa-mir-106a
- hsa-mir-106b
- hsa-mir-107
- hsa-mir-125a
- hsa-mir-126
- hsa-mir-130a
- hsa-mir-130b
- hsa-mir-132
- hsa-mir-140
- hsa-mir-142
- hsa-mir-143
- hsa-mir-145
- hsa-mir-146a
- hsa-mir-146b
- hsa-mir-148a
- hsa-mir-148b
- hsa-mir-151a
- hsa-mir-152
- hsa-mir-154
- hsa-mir-155
- hsa-mir-15a
- hsa-mir-17
- hsa-mir-186
- hsa-mir-18a
- hsa-mir-18b
- hsa-mir-191
- hsa-mir-195
- hsa-mir-199b
- hsa-mir-19a
- hsa-mir-19b-1
- hsa-mir-20a
- hsa-mir-20b
- hsa-mir-21
- hsa-mir-210
- hsa-mir-214
- hsa-mir-221
- hsa-mir-222
- hsa-mir-223
- hsa-mir-224
- hsa-mir-26b
- hsa-mir-27a
- hsa-mir-28
- hsa-mir-299
- hsa-mir-29b-1
- hsa-mir-301a
- hsa-mir-30a
- hsa-mir-335
- hsa-mir-34a
- hsa-mir-362
- hsa-mir-376a-1
- hsa-mir-376c
- hsa-mir-377
- hsa-mir-379
- hsa-mir-381
- hsa-mir-382
- hsa-mir-410
- hsa-mir-432
- hsa-mir-452
- hsa-mir-455
- hsa-mir-487b
- hsa-mir-493
- hsa-mir-497
- hsa-mir-501
- hsa-mir-510
- hsa-mir-518a-2
- hsa-mir-99a
- hsa-mir-99b
